Phenotype: perinatal lethality
Species: Rattus norvegicus
Database: Rat Genome Database, Mammalian Phenotype annotations
Description: death anytime within the perinatal period (Mus: E18.5 through postnatal day 1)
Identifier: MP:0002081
Synonyms: perinatal death; survival: perinatal lethality
Parent terms: is a lethality during fetal growth through weaning

Genes whose perturbation gives this phenotype (1):
- Adamts13 (ADAM metallopeptidase with thrombospondin type 1 motif, 13): PMID:41915891
